LB-30870
Homo sapiens, Probes & Drugs

Targets (7):
- PRSS2 (serine protease 2): biochemical pActivity 9.52
- PRSS1 (serine protease 1): biochemical pActivity 8.52
- PLAT (plasminogen activator, tissue type): biochemical pActivity 6.36
- F10 (coagulation factor X): biochemical pActivity 7.65
- PRSS3 (serine protease 3): biochemical pActivity 9.52
- F2 (coagulation factor II, thrombin): biochemical pActivity 10.82
- PLG (plasminogen): biochemical pActivity 5.13
